# ATP6V1H

Organism: Homo sapiens
Source: miEAA, NPInter mature

microRNAs (35):
hsa-miR-103a-2-5p hsa-miR-1233-3p hsa-miR-136-3p hsa-miR-149-3p hsa-miR-150-3p hsa-miR-155-3p hsa-miR-15b-5p hsa-miR-16-1-3p hsa-miR-186-3p hsa-miR-1913 hsa-miR-195-3p hsa-miR-223-3p hsa-miR-224-5p hsa-miR-25-3p hsa-miR-3130-3p hsa-miR-32-3p hsa-miR-323a-3p hsa-miR-338-3p hsa-miR-361-3p hsa-miR-363-3p hsa-miR-365a-3p hsa-miR-365b-3p hsa-miR-367-3p hsa-miR-424-5p hsa-miR-4325
hsa-miR-488-3p hsa-miR-497-3p hsa-miR-503-3p hsa-miR-595 hsa-miR-613 hsa-miR-652-3p hsa-miR-892c-3p hsa-miR-922 hsa-miR-92a-1-5p hsa-miR-92b-3p
